S-adenosyl-L-methionine:8-amino-7-oxononanoate transaminase activity
Candida tropicalis MYA-3404, Gene Ontology annotations

Catalysis of the reaction: (8S)-8-amino-7-oxononanoate + S-adenosyl-L-methionine = S-adenosyl-4-methylsulfanyl-2-oxobutanoate + (7R,8S)-7,8-diammoniononanoate.

Identifier: GO:0004015
Synonyms: adenosyl methionine-8-amino-7-oxononanoate transaminase activity; adenosylmethionine-8-amino-7-oxononanoate aminotransferase activity; adenosylmethionine-8-amino-7-oxononanoate transaminase activity
Parent terms: is a transaminase activity
Aspect: molecular function
Evidence codes: IEA electronic annotation

Genes annotated directly (1):
- CTRG_05854 (adenosylmethionine-8-amino-7-oxononanoate transaminase): enables, IEA
